Organism: Homo sapiens
Source: Harmonizome dataset Klijn et al., Nat. Biotechnol., 2015 Cell Line Gene Expression Profiles
Set type: cell line
Association: gene-cell line associations by differential expression of gene across cell lines
Measurement: gene expression by RNA-seq

High expression (409):
NAA10, EMD, CCNQ, NSDHL, TMLHE, TMEM185A, IRAK1, LAGE3, CETN2, HAUS7, BCAP31, SLC10A3, DKC1, UBL4A, IDH3G, VMA21, MECP2, IDS, VBP1, ZNF185, FAM50A, PLXNA3, ZXDA, FAM3A, UPK2,
FUNDC2, TMEM187, BRCC3, FAF2, CYB5B, GNB1L, IKBKG, RHOBTB3, ZXDB, RPL10, SSR4, BAG4, ATP6AP1, SLC20A2, TAFAZZIN, EOLA1, DNAH3, HMGB3, EI24, CDC23, DDHD2, UBE2C, LSM1, EZR, RTL10,
SAV1, SLC7A7, DNASE1L1, DGCR6L, MTCP1, SNORA70, DIAPH1, SMAD6, GREP1, MB21D2, IFT46, SGPL1, F8, F2RL1, SLC6A8, MSX1, TRAPPC2L, KRT80, UBE2D2, GDI1, ACTR5, THAP7, SIK2, CHCHD10, CARNS1,
UFD1, H2AX, LRRC20, TREX2, SBSPON, SP6, PES1, GALE, HAP1, DGCR2, NMT2, PCNX1, B4GALT7, UNC13D, FLNA, GNE, RANBP1, LOC100652758, TMEM54, HIRA, BMPR2, GPN2, PDP1, ATAD3B, GAN,
ST14, NOTUM, PRKDC, TIMM8B, FUT1, PPIP5K1, CRKL, SPA17, ABLIM1, BAIAP3, EEF1A2, GSTP1, ARHGEF39, ID1, PEF1, MKI67, PAQR8, CCNB2, SNRNP200, GSTO2, SFXN1, GJC2, SERINC5, DHRS2, GPX3,
SACK1D, EOLA1-DT, PSMB2, PAWR, CWF19L1, CDC20, NOP9, KPNA6, TMCO4, SNRPD3, CLTB, G3BP1, FBXO2, PCSK6, HDAC3, PLAAT3, ZW10, RNF26, EPB41L1, HEBP2, SLC2A9, IRS1, SETD3, PPP2CA, SLC30A1,
HMBS, SNAP29, TMEM123, LGMN, SLC9B1, BCL2L1, CDC25C, APOL1, EMC8, PAFAH1B2, COL9A3, AQR, CKMT2, SHROOM3, RRN3, CHEK1, GEMIN5, SLC25A1, TCOF1, TMX2, PEPD, NUP37, ORMDL2, LOC100268168, CMC4,
PLAC8, PHACTR2, ETF1, UBE2S, ANXA9, MRTO4, SF3B5, DCUN1D5, MAPK9, NLRP1, ACBD7, RTN4R, RTKN2, OST4, BPHL, BOLA3, G6PD, SLC2A3, GUCD1, AKR7A2, ESS2, ENC1, SVBP, SLC12A2, TYRO3,
WFS1, ZDHHC8, BCL2L15, RARRES1, UNG, KRT8, MFSD2A, TAF12, DBNDD1, FABP3, PAQR5, MRPL40, POLR2C, LMO4, UQCRQ, RSPH3, TNNC1, HSPA4, MRPL15, MAPK1, KIAA1671, FOXRED1, ZNF200, ACSF2, SKP1,
ITPRID2, LOC93622, CNOT6, LOC100508782, PTGES2, SPTLC1, LAT, ARHGEF37, DNPEP, EMC9, PLAAT4, STT3A, TJP1, TMEM51, TUG1, RNF115, NDUFAB1, GPRC5A, CCDC85C, NMU, SLC2A1-DT, ACACA, SPTLC2, CENPA, DLX4,
TRNP1, RAB5IF, GRHL3, MRGBP, TPRG1L, LCOR, LPCAT2, CFAP68, AXIN2, CADM4, TNIP2, HOXA-AS3, RCC1, MRPL28, NAIF1, ZNF275, NFAT5, MUC20, PFDN4, CHD4, TXNRD2, ENDOD1, LZTS2, C19orf53, TMEM14B,
ZDHHC18, PPL, OIP5, IFI27, RPLP0P2, ZPR1, CCNB1, NDUFB6, RAD54B, SORL1, SNX19, TACC3, TPD52L2, OPN3, CCDC6, TGIF2-RAB5IF, SIRAL1, KDM3B, JMJD1C-AS1, TGM1, HMMR, SYT7, ID2, ROMO1, AUNIP,
GDPD3, ABCD1, SLC39A4, NSD3, WRNIP1, CRYBG2, MYL6, GLRX3, FURIN, CATSPER2P1, NDUFA2, PPA1, MIR3661, HNRNPAB, HSPA8, AGTRAP, LRRC1, ALG8, CDKN3, MRPL49, PDE5A, ATP9A, CXXC5, CKMT2-AS1, PAQR7,
EXOSC6, LOC100127974, MTOR, NDUFC1, JMJD7, MYBL2, ARHGEF16, CISD2, ARHGEF19, PTTG1, PCBD2, FGF18, HMGCR, CUX1, MRPS18C, IBA57, IQGAP2, TTC12, PRAG1, TMEM185B, SUMO3, TBL3, CPNE1, GUK1, SAPCD2,
PIPOX, FAM131B, APOE, NAAA, PROB1, AURKAIP1, SPTAN1, PCBD1, APRT, DCPS, MAEA, RPP25L, HOMER1, AIG1, UPK3BL1, TTC7A, WDR55, NSMF, TAGLN, YDJC, ANXA2, MAPK3, UBE4A, HERC6, LOC100131347,
NKD1, GET4, SIVA1, NEURL1B, GID8, YAP1, HDHD5, PRRC1, MAP3K1, ZFHX3, ASH2L, LINC02901, ATP5MK, RPS6KA5, TUBB4B, CLOCK, PSMD11, ZDHHC16, BOD1, TENT4B, KIAA2013, CANX, KIF20A, TGFBI, CTSH,
HCFC1R1, ATP5F1E, TEX28, DDX60, LINC03040, SLC39A1, RARS1, VIL1, B4GALT5

Low expression (929):
VAMP7, CDCP2, POTEI, PROZ, CEP57L1, RNF5P1, RXRB, AURKC, CCDC162P, MTND2P28, TCEANC2, PRPF38B, C11orf58, LIG4, NXPE3, KRABD3, MRPS21, LRRC39, POTEJ, CUTA, CAND2, CDADC1, SCARNA2, LOC100130856, ETFDH,
MIR616, NAPB, LOC407835, HSP90AA4P, ECSIT, EGFL8, CSNK2A3, RTN4IP1, DAXX, ZNF343, ZNF449, NBEA, KPNA5, CLHC1, ACTR2, LDHAL6A, SIRT3, SEMA3F-AS1, MTMR7, TYW3, MIER1, RBM5-AS1, SNORA27, ZNF551, POTEKP,
CYB5D2, SERPINE3, SNORA62, SNORD45B, BIVM-ERCC5, ZNF271P, SNORD21, RABGGTB, MGC16142, CEP162, ZNF222, WDFY2, BCL6B, ZUP1, ZNF333, TRMT13, ENTPD3, FBXW7, RPEL1, LYRM2, CCZ1, ZNF530, LRRN4CL, SNORD83A, WASHC1,
SCRN3, RBMXL1, LOC643387, EIF1B-AS1, MTIF3, ADCY10P1, LOC100506548, MPPE1, CCDC174, GPCPD1, SCP2, N4BP2L2-IT2, ZNF154, KCTD20, ZNF337, ZNF143, ZRANB2-AS1, RNU2-1, NACA2, CAB39L, AK9, ZNF480, RCBTB1, SNORD38A, N4BP2L2,
SETDB2, PDSS2, UFM1, ZNF547, PSPN, GK, PLRG1, BET1L, TPT1-AS1, ZNF225, ACAD11, AZI2, C1orf52, ZNHIT6, ALOX12, GCAT, MANEA, ZRANB2, TTC33, TRAPPC2B, HCG25, SNORD139, RNPC3, WDR48, RWDD2A,
AFG1L, PCBP1-AS1, SNORD45A, CCDC66, WBP4, ZNF543, CEP63, MAPK14, SNORD75, ALX3, ASB14, MTRF1, TMEM167B, ZNF764, WHR1, MTRNR2L2, CRNKL1, UPF3A, ATG4C, RING1, KTI12, CASP8AP2, FCER1G, ADAMTS4, GLT8D1,
MED12L, USP45, SARS1, ZNF292, RPF1, RSBN1, ZNF414, OSGEPL1, TMTC4, ZNF610, LOC441242, MPHOSPH8, RPS17, WDR47, RNU2-2, SIKE1, CPSF4L, FASTKD5, EPS15L1, DOP1A, RAC3, SYCE1L, DBT, PHF7, QRSL1,
NUP58, METTL15, NDUFAF5, GPR180, ERCC5, OBI1, RBM5, METTL4, POLI, SENP7, MIR4737, NPHP3-ACAD11, C11orf16, ETFRF1, MT-TW, IRAK1BP1, MT-ND6, PA2G4P4, ZNF624, ZNF264, TAF1L, IRAK4, C19orf44, SERGEF, LOC339666,
PXK, AGER, CCNE2, CLN5, SH3BP5, VAMP2, LOC390806, GTF2H2C_2, GPATCH11, LRIF1, RN7SL1, ZNF561, ZZZ3, KIZ, ADPRM, ANKRD12, RAF1, TRAPPC8, KCNRG, GTF2H2, NBPF11, TCEAL8, ZNF133, RNF8, SNORD58C,
IBTK, ATP13A1, GTF3A, MIR3934, RABEP1, GLDC, MIR4742, MIR4746, SNHG32, HSPB6, UBA3, PDE6G, ZNF644, TYK2, RBBP8, ZNF266, LOC646214, LOC729737, JAGN1, MAU2, SRSF11, TIA1, LOC341056, HACE1, SLX1A,
CERS1, RAB11B-AS1, ETFBKMT, SMIM8, INTS6, EIF5AL1, FAM184A, RTCA, LRRFIP2, THOC1, HSP90B3P, TMOD4, GDF1, ZNF136, LINC00324, FREY1, ZNF700, MIR1279, RNF6, IGFLR1, NSUN3, SNORD48, SAT2, XPC, ZGLP1,
COG6, SNORD98, PUS10, CHRNB1, GBE1, SACM1L, GNRH2, ZNF182, RNMT, SEC22C, SUPT20H, FAM32A, TUBGCP3, ACADM, CLUL1, CEL, TMF1, NOL12, ATXN10, NUDT3, GLUD2, LOC100287329, AKIP1, LOC654841, SNORD36B,
MUSTN1, MIA3, ZNF431, EFCAB7, CSNK1E, STRADA, SERBP1, ANKRD28, FOXP3, SLC25A38, C6orf89, TDRD3, RNASEK, ZNF575, ZNF197, TCEANC, NANP, RTL8B, L3MBTL2, INCA1, MTERF1, SLC26A4, TMEM88, SNORD83B, LOC100128164,
AGPAT1, DXO, SETMAR, GP1BA, RFLNB, CTSK, TRIM13, SNORA51, FIG4, SHISAL2B, TAS2R14, RNASEK-C17orf49, ANKRD19P, NME3, BTBD9, SNORD45C, HK2, NDUFV2, CTSW, PGM3, RBM26, M1AP, MT-TA, CDC7, SLX4IP,
MIS12, AASS, RAVER1, CHST5, CRBN, MGME1, ITGB3BP, MNT, EVI5, LNPK, RNF5, CHADL, MTF2, IFT88, PMS2CL, POGLUT1, NUS1, SAFB, SNHG29, APPL1, SETD2, ZNF461, CLASP2, GTF2H2C, TMEM59L,
PHIP, SNORA41, RWDD1, INTS6-AS1, HDHD2, FAM20A, FBXL4, MT-TK, SNORD57, ZNF134, PANK2, ZRSR2, TUBE1, ZNF430, RPS28, SH3GLB1, PIBF1, OSTM1, SNORD69, SUSD5, B3GNT1, BOLA2B, NID2, LOC100506713, HDGFL3,
PCM1, BRD4, AMY2B, POPDC2, TBX21, LOC100130219, CCDC126, NAA16, PDE12, RAB38, LOC100653061, PIK3R2, LOC100294145, PPM1E, ELOVL5, FNDC3A, SLC25A41, MAPK7, LOC100506544, ALG14, RNGTT, ZNF181, KCNAB1, THUMPD3, ZNF304,
ZNF439, AOC2, DNAJC9-AS1, CDC40, SDCCAG8, SPAG16, ARHGEF7, LOC100506124, CCZ1B, OGFRL1, ZNF557, ZMYM5, PLCXD1, SNORA5B, RIC8A, TCEA2, RSPH9, CC2D1B, RAPGEF4, DIPK1A, ARGLU1, MKKS, SEC23B, SNORD118, MIR4315-2,
BIVM, BORCS8-MEF2B, KIAA0753, PRRT1, TTC32, KYAT3, CZIB, DYNC2LI1, LOC646626, ZNF101, ARFIP1, DPY19L1P1, SLC30A7, GPHRA, CRELD1, RTL8A, SMCHD1, SNORA67, SNORD49A, DDA1, SLC35D1, ESF1, BMS1P20, HMGXB4, CLDND1,
TMX4, NLRC3, RPSA, ZC3H13, VPS13B, ARR3, HPS5, MIR943, INSRR, LOC100379224, SLC25A14, CHAMP1, KAT14, MIR4700, ITPA, LOC649330, COG3, PPP1R27, LOC390937, PTPRG-AS1, SNORA6, BRD2, FUZ, TBC1D31, ATG4A,
UFL1, PLEKHM1P1, DLEU1, CABP7, FBXO48, SNORD52, ERLIN2, GNB4, CDS2, PKD1L3, GORAB, LRRC40, ZNF649, DNTTIP2, RMC1, POLK, SMIM7, ATF2, EPS15, SAMD13, DNAJC3-DT, PMS1, RPS27, LINC00852, OPN1SW,
TMEM217, ASCC2, ZNF75A, SCG2, SNORD65, CATSPERH, CRYBB2P1, SLC25A53, RPS10-NUDT3, FPGT-TNNI3K, PET117, TOP1P1, SCARNA15, BCDIN3D-AS1, SLC25A26, DRC3, ING1, DR1, KIAA1328, ATG7, SNORD119, LOC100507564, HNRNPCL1, SIRT6, CSDE1,
SIRT2, KBTBD8, LINC01560, ZNF813, LOC100506639, RAB27A, COXFA4L2, KCTD6, MYEF2, PIN1, ACOX2, PRKACB, MTRNR2L8, NAALADL1, TRIM23, CA5BP1, UPRT, ZNF441, ZFAND3, RPL15, RSPO1, SNORD10, ZNF155, SOX15, VPS16,
CCDC159, IL12RB2, DPH5, ZNF24, ASCC3, MCM8, CCDC25, STXBP3, NUTM2A-AS1, AP4B1-AS1, DDX59, LOC730257, MTRNR2L1, USP4, YIPF1, MOB3A, STARD7-AS1, APRG1, RPL23AP82, N4BP2L1, LPAR6, KIAA1143, XRN2, SNORD110, ZBTB14,
NHLH1, USP1, GOPC, RWDD3, CCT6A2P, SPCS2, UMAD1, BRIP1, THSD1P1, SNAPC2, STAT4, MTRES1, CBLB, DIS3, EIF4ENIF1, TTLL11, ZNF616, POLR3F, RBM34, CLPP, TMEM230, ITPR1, KBTBD6, PIK3C3, SPCS2P4,
AKAP8, ARHGEF2, GTF2F1, SUGP2, SNORD36C, RSRC1, ELP6, MST1, EEF1AKMT3, WDR97, CCDC12, SNORA48, NPC1L1, CAMTA2, TRPV1, LOC286437, CHAF1A, SMIM29, MEN1, GLO1, NUCB2, PPID, NADSYN1, SLC25A35, ZNF224,
EEF1A1, MAP1S, LCT, AHCYL1, SUCLA2, CCDC39, GPR62, HCFC2, BPGM, PPP3CC, GNL3, AKR1B1, NDUFA6-DT, EAF1, HACL1, COX10, SKP1P2, GTF2H1, NR2C2, CEP97, PLCD4, ZMAT5, TECPR1, SNORD78, HIPK1,
NKIRAS1, AP1M1, ARL8B, LOC100507547, LIN37, FRRS1, AKIRIN2, RPAP2, HNRNPA1L2, ZNF852, YAE1, GPALPP1, ARMC2, MIR761, RPS18, C1orf162, MIR106B, MT-TN, CA14, LOC401320, LRRC37A2, LOC400099, SLC13A3, INTS6L, MAPRE2,
MIR1227, TSSK6, TAF9B, SNORD46, FAM120C, FAF1, SERHL, ZNF81, THAP2, BCDIN3D, TTC19, SNRNP35, SLC25A42, ACP4, BLOC1S6, ARHGEF10, C2, OMA1, KIF9-AS1, SUGP1, SNORA52, SNORD77, LAMB2P1, EXOSC8, DBIL5P,
CARS2, BAP1, LINC02878, USP24, PPT2-EGFL8, SLC23A3, BTF3L4, ANKRD34A, ZBTB12, COX20, PRSS53, PHF1, TASP1, COQ3, TBC1D22A, SNORD14B, SENP6, LOC100506596, CCDC30, FBXL3, VGLL4, GTPBP3, AP4B1, USP50, MIR630,
TLR1, TIGD4, TOP2B, MIR4685, STS, EDARADD, TBC1D22B, TMEM232, KIF9, RRAGB, MKRN2, LOC642361, MED4, RPL23P8, SNORD37, PP2D1, SEPTIN7P2, ZCWPW2, ZNF250, BCKDHB, VCF2, TLE5, SLC60A2, DDX20, ZNF738,
LOC645405, MIR1909, PSMD6, GAS5-AS1, KDM6B, ATP6V1G2, LOC100506276, SASS6, CLCC1, SLC36A4, STIMATE, OXSR1, ZNF322, GGA1, LOC100507071, WDR19, NKX3-1, CRYGS, EPOR, ZNF107, ZNF658, QTRT1, SNORD102, LOC100130331, ZNF527,
CCDC18, KYAT1, ASPHD2, RBSN, RIC8B, GNRHR2, C18ORF21, DNAJC3, TTI2, TERF2IP, ANKRD54, ZNF654, PCNA-AS1, GTF2B, SNORD49B, NUP50, SAMTOR, ZNF708, NHLRC3, DCLRE1B, AKAP8L, CASD1, P2RY11, ABCA5, SETD5,
AEBP1, CHERP, RBFOX3, POLR3GL, IQCB1, CDC16, ATG4D, ATOSA, ZNF622, MLH1, TRAK1, COPE, SNRPB2, TRMT6, TFAP2C, CYLD, EBLN2, ANKLE1, TMED5, SLC4A5, DCAF1, PDE4B, DPH3, ZNF773, CEP85L,
PROSER1, HEATR5B, MIB1, ALG10B, MT-ATP8, CHD9, CEP192, CNTROB, ZNF512, SLC71A1, DECR1, SLC4A7, VWA8, SLC26A5, LOC400927, SNORA66, HSPA1L, KLHL3, NT5M, ZNF621, PREPL, SERPINF1, NDEL1, MTMR6, TEX30,
CDPF1, MISFA, KBTBD7, ZNF14, SGSM3, PCNA, MRPL34, RPUSD3, BORCS6, BTBD8, TOP3A, HNRNPA1, PHF14, EVL, DDRGK1, LCA5L, CYB5R4, HMGB1, GABARAP, TMEM131L, TAF13, LOC400590, LOC100133315, ANKRD36B, SESN1,
MAVS, SSBP3, AGAP5, FPGT, RANBP3, NAA20, RBM26-AS1, CLDN15, IGIP, BNIP3L, ITGA10, TFPT, LDHC, ARL6, KCNIP2-AS1, DNAJC21, CHMP1B, SYT2, ZNF254, SNORD44, TRAF3IP2-AS1, C17orf107, FGGY, PYROXD1, VARS1,
PPIL4, MRPS25, RTCA-AS1, SLC38A2

Set: SW 837
